# PD193529

Organism: Homo sapiens
Source: Probes & Drugs

Targets (6):
- ALDH1A1 (aldehyde dehydrogenase 1 family member A1): biochemical pActivity 4.35
- PRE2: inhibitor; covalent
- PSMB2 (proteasome 20S subunit beta 2): biochemical pActivity 5.61
- PSMB5 (proteasome 20S subunit beta 5): inhibitor; covalent; biochemical pActivity 7.21
- PSMB6 (proteasome 20S subunit beta 6): inhibitor; covalent
- PSMB7 (proteasome 20S subunit beta 7): inhibitor; covalent
